Organism: Caenorhabditis elegans
Source: Gene Ontology annotations
Aspect: biological process
Evidence codes: IMP mutant phenotype

Genes annotated directly (5):
- ced-4 (Cell death protein 4): involved in, IMP PMID:10101135
- mac-1 (Protein mac-1): involved in, IMP PMID:10101135
- npp-14 (Nuclear pore complex protein 14): involved in, IMP PMID:27723735
- ced-9 (Apoptosis regulator ced-9): involved in, IMP PMID:10101135
- ced-3 (Cell death protein 3 subunit p17): involved in, IMP PMID:10101135

Complexes and other annotated entities (2):
- ced-4-ced-9-mac-1 complex: involved in, IMP PMID:10101135
- ced-3-ced-4-mac-1 complex: involved in, IMP PMID:10101135

GO term: negative regulation of execution phase of apoptosis
Any process that stops, prevents or reduces the frequency, rate or extent of execution phase of apoptosis.
Identifier: GO:1900118
Synonyms: down regulation of execution phase of apoptosis; down-regulation of execution phase of apoptosis; downregulation of execution phase of apoptosis
Parent terms: is a negative regulation of apoptotic process; is a regulation of execution phase of apoptosis
Regulates: negatively regulates execution phase of apoptosis
